Organism: Caenorhabditis elegans
Source: Gene Ontology annotations
Aspect: biological process
Evidence codes: IBA biological aspect of ancestor; IMP mutant phenotype

Genes annotated directly (1):
- tat-1 (Phospholipid-transporting ATPase tat-1): involved in, IMP PMID:17540571; IMP PMID:18436785; IBA

Genes annotated directly: involved in, IBA (9):
- cdc-50.B (Cell cycle control protein 50A)
- chat-1 (CDC50 family protein chat-1)
- T19A6.1 (PQ-loop repeat-containing protein 1)
- tat-2 (Phospholipid-transporting ATPase)
- tat-3 (Phospholipid-transporting ATPase)
- tat-4 (Phospholipid-transporting ATPase)
- tat-5 (Phospholipid-transporting ATPase;putative phospholipid-transporting ATPase tat-5)
- tat-6 (Phospholipid-transporting ATPase)
- W03G11.2 (uncharacterized protein)

Further genes annotated to more specific terms (11):
scrm-3, scrm-1, atg-9, scrm-5, scrm-2, scrm-6, scrm-7, epg-3, scrm-8, ced-8, scrm-4

GO term: phospholipid translocation
The movement of a phospholipid molecule from one leaflet of a membrane bilayer to the opposite leaflet.
Identifier: GO:0045332
Parent terms: is a phospholipid transport; is a lipid translocation
Child terms with annotated genes: plasma membrane phospholipid scrambling (11)
